GO term: microtubule associated complex
Species: Mus musculus
Database: Gene Ontology annotations
Description: Any multimeric complex connected to a microtubule.
Identifier: GO:0005875
Parent terms: is a protein-containing complex; part of microtubule cytoskeleton
Child terms with annotated genes: dynactin complex (8); kinesin complex (49); katanin complex (4); dynein complex (55); chromosome passenger complex (6); HAUS complex (8)
Aspect: cellular component
Evidence codes: IBA biological aspect of ancestor; IDA direct assay; IEA electronic annotation; ISO sequence orthology; ISS sequence or structural similarity; NAS non-traceable author statement; TAS traceable author statement

Genes annotated directly (25):
- Map1a (microtubule-associated protein 1 A): part of, IBA; ISO
- BC048507 (cDNA sequence BC048507): part of, IEA
- Sptbn5 (spectrin beta, non-erythrocytic 5): part of, IDA PMID:23704327
- Dctn1 (dynactin 1): part of, IBA; IEA; ISO
- Rp1 (retinitis pigmentosa 1 (human)): part of, IDA PMID:15269252
- Pafah1b1 (platelet-activating factor acetylhydrolase, isoform 1b, subunit 1): part of, IDA PMID:11163259; IBA; IEA; ISO
- Map1b (microtubule-associated protein 1B): part of, TAS PMID:11581286; IBA; ISO; IEA
- Dctn3 (dynactin 3): part of, IDA PMID:9786090
- Dynll2 (dynein light chain LC8-type 2): part of, IEA
- Pea15a (proliferation and apoptosis adaptor protein 15A): part of, NAS PMID:8662970
- Map1s (microtubule-associated protein 1S): part of, IBA
- Lrp8 (low density lipoprotein receptor-related protein 8, apolipoprotein e receptor): part of, ISO
- Ndel1 (nudE neurodevelopment protein 1 like 1): part of, IDA PMID:11163259
- Hdac6 (histone deacetylase 6): part of, IEA; ISO
- Map1lc3b (microtubule-associated protein 1 light chain 3 beta): part of, ISO
- Trim54 (tripartite motif-containing 54): part of, IDA PMID:10953002
- Ttbk1 (tau tubulin kinase 1): part of, IDA (part of cerebral cortex neuron) PMID:16923168; ISO
- Dynll1 (dynein light chain LC8-type 1): part of, IEA
- Shtn1 (shootin 1): part of, IDA PMID:23864681
- Fnta (farnesyltransferase, CAAX box, alpha): part of, IEA; ISO
- Fntb (farnesyltransferase, CAAX box, beta): part of, ISO
- Kif4 (kinesin family member 4): part of, IBA
- Map2 (microtubule-associated protein 2): part of, TAS PMID:11581286
- Gabarap (gamma-aminobutyric acid receptor associated protein): part of, IDA PMID:10899939
- Mefv (Mediterranean fever): part of, ISS; ISO

Further genes annotated to more specific terms (121):
Actr10 Actr1a Actr1b Aurka Aurkb Aurkc Birc5 Borcs5 Cdca8 Cfap70 Dctn2 Dctn4 Dctn5 Dctn6 Disc1 Dnaaf19 Dnah1 Dnah10 Dnah11 Dnah12 Dnah14 Dnah17 Dnah2 Dnah3 Dnah5
Dnah6 Dnah7a Dnah7b Dnah7c Dnah8 Dnah9 Dnai1 Dnai2 Dnai3 Dnai4 Dnai7 Dnal1 Dnal4 Dnhd1 Drc1 Drc2 Dync1h1 Dync1i1 Dync1i2 Dync1li1 Dync1li2 Dync2h1 Dync2i1 Dync2i2 Dync2li1
Dynlrb1 Dynlrb2 Dynlt1b Dynlt2a1 Dynlt2b Dynlt3 Dynlt4 Dynlt5 Haus1 Haus2 Haus3 Haus4 Haus5 Haus6 Haus7 Haus8 Incenp Katna1 Katnal1 Katnb1 Katnbl1 Kif12 Kif13a Kif13b Kif14
Kif15 Kif16b Kif17 Kif18a Kif18b Kif19a Kif19b Kif1a Kif1b Kif1c Kif20a Kif20b Kif21a Kif21b Kif22 Kif23 Kif27 Kif28 Kif2a Kif2b Kif2c Kif3a Kif3b Kif3c Kif5a
Kif5b Kif5c Kif6 Kif7 Kif9 Kifap3 Kifc1 Kifc2 Kifc3 Kifc5b Klc1 Klc2 Klc3 Klc4 Nde1 Nme8 Nudcd3 Odad1 Snx4 Tpr Ywhae
